Organism: Homo sapiens
Source: ChEA3 tissue library, other lower GI
Content: genes co-expressed with the factor in samples of this tissue

Co-expressed genes (300):
ADD3, GALNT1, SSX2IP, KLHL13, LMBRD2, GLCE, SLC35D1, PANK3, GALC, RMND5A, CILK1, SPAST, UGT8, ABCB10, EML4, BRWD3, ALS2, ERBIN, EEIG2, CCNG1, FEM1B, ATL2, VPS35, DENND11, AGFG1,
ZC3H12C, DENND5B, NADK2, GAB1, ARHGAP12, ARL5B, VAPA, LRPPRC, FAM135A, TMEM38B, SNX2, BMP2K, ACVR1C, ZNF12, IREB2, TM9SF2, USP12, SLCO4C1, PUM2, SEC24A, C1GALT1, USP38, ARFGEF2, ATP11B, LCOR,
PELI2, LTA4H, GLS, GPAM, SCYL2, TRAPPC8, CAND1, MED14, MBNL3, TRIM2, HS2ST1, CAMK2D, RP11-407N17.3, C5, AP5M1, SOS1, EIF4B, KIF5B, SAMD5, DOP1A, DENND4C, BIVM-ERCC5, SESN1, SP1, KLHL15,
PLA2G12A, MAN1A1, CCNG2, RRAS2, PLOD2, TRIM24, PGAP1, FOXN2, ZFP62, MACIR, MARCHF6, IPMK, NCKAP1, TOMM70, ATE1, LEMD3, RHOT1, UBE4A, LPGAT1, ATP8A1, ZC3H11A, PPP4R3B, EDEM3, BRAF, ZNF160,
SNX13, UBTD2, RAPGEF2, CLCN5, PKN2, MCOLN3, ARL5A, VPS13A, FOXJ3, OPA1, SLC35F5, ROCK2, CNOT6L, CDK8, MAP2K4, RPS6KA3, SKP2, CAPN7, RAP2A, DCUN1D1, YES1, ZZZ3, PJA2, STAG2, CPD,
NHLRC2, EIF3E, RAG1, RBM27, PPP4R3A, NEU3, CD164, NFATC2, ATP2B1, MAN2A1, SPRED1, ATP7A, ZBTB34, RAB22A, SOCS6, CSDE1, TBC1D9, PDS5A, NEK7, NCOA2, SLC18A1, PIK3C2A, DYRK1A, TFEC, HYCC1,
ZNF33B, WASHC4, FLRT3, ZBTB41, DACH1, NRAS, ZBTB44, APC, COBLL1, NUDT12, ASAH1, ITPRID2, ENC1, NAA30, GDI2, PCNX1, ERLIN2, RRAGD, LIN7C, PGM3, CTNNB1, TMEM64, LATS1, SGMS1, PCGF5,
MKLN1, ACAP2, RALGPS2, ZNF711, PIK3CB, TMED7, MED13, VTA1, UBE3A, TBL1XR1, LNPEP, N4BP2, OTULIN, GCNT1, SOX6, PPM1A, TMEM168, ANKMY2, PDP1, STRN, TRPM7, HECA, EFR3A, STX7, CAMK4,
ARHGAP5, KITLG, GPD2, NCR3LG1, MBTD1, APAF1, TRAF6, CDK17, MEGF9, ETNK1, DMXL1, WAPL, FMO4, SMAD4, SLC25A46, HNRNPLL, ARHGAP18, BTBD1, RBM12, COPB1, VPS36, AGPS, TOPBP1, PGM2, COX11,
PPP6R3, DPP8, ANO6, NR3C1, EIF2A, USP24, LAMTOR3, DCLRE1A, DIPK2A, CD302, RALYL, UBR2, FBXO30, ZNF24, SNX4, ARHGAP19, SP3, SNX18, BCL2L11, RLF, RAB3GAP2, AGL, CUL3, NAPEPLD, CAB39,
PICALM, SKIL, CPEB4, GTF2H1, DYRK2, LTN1, SOS2, RAVER2, BACH1, ELF1, SELENOI, ABHD13, NT5C3A, MAGI3, EDIL3, PAXBP1, SUCO, UBA6, TRAPPC11, IBTK, SAMTOR, ZNF518B, DLG1, LY75, GAS2L3,
CASK, CLCN3, TBC1D12, MTM1, PTBP3, CANX, VPS54, CCDC50, PLCXD2, FBXO3, HMGCS1, SEL1L, G3BP2, MPP7, SLC30A1, RGPD6, LBR, NPTN, AQR, CD2AP, EPC2, G3BP1, MED23, VCPIP1, STAG1

Transcription factor: ZNF189 (zinc finger protein 189)
